GO term: replication fork
Species: Mus musculus
Database: Gene Ontology annotations
Description: The Y-shaped region of a replicating DNA molecule, resulting from the separation of the DNA strands and in which the synthesis of new strands takes place. Also includes associated protein complexes.
Identifier: GO:0005657
Parent terms: is a cellular anatomical structure; part of chromosome
Child terms with annotated genes: DNA replication factor C complex (5); replisome (24); nuclear replication fork (45)
Aspect: cellular component
Evidence codes: IBA biological aspect of ancestor; IDA direct assay; IEA electronic annotation; IMP mutant phenotype; ISO sequence orthology; ISS sequence or structural similarity

Genes annotated directly (19):
- Bcl6 (B cell leukemia/lymphoma 6): colocalizes with, IEA; ISO
- Blm (Bloom syndrome, RecQ like helicase): located in, IDA PMID:15364958; IMP (part of chromosome, telomeric region) PMID:26195664
- Chek1 (checkpoint kinase 1): located in, IDA PMID:15364958
- Dhfr (dihydrofolate reductase): is active in, ISO
- Dmap1 (DNA methyltransferase 1-associated protein 1): located in, IDA PMID:10888872
- Dnmt1 (DNA methyltransferase 1): located in, IDA PMID:10888872
- H2ax (H2A.X variant histone): located in, IDA PMID:15364958
- Hdac2 (histone deacetylase 2): located in, IDA PMID:10888872
- Hmces (5-hydroxymethylcytosine (hmC) binding, ES cell specific): is active in, ISS; IBA; IEA; ISO
- Nbn (nibrin): located in, IDA PMID:11934988
- Pcna (proliferating cell nuclear antigen): located in, IDA PMID:11934988; IEA; ISO PMID:9774970
- Polh (polymerase (DNA directed), eta (RAD 30 related)): is active in, IBA
- Rad18 (RAD18 E3 ubiquitin protein ligase): located in, ISO
- Trp53 (transformation related protein 53): located in, IDA PMID:15364958
- Trp53bp1 (transformation related protein 53 binding protein 1): located in, IDA PMID:15364958
- Ube2b (ubiquitin-conjugating enzyme E2B): located in, IEA; ISO
- Uhrf1 (ubiquitin-like, containing PHD and RING finger domains, 1): is active in, ISO | located in, IDA PMID:17994007; IEA; ISO
- Wrn (Werner syndrome RecQ like helicase): located in, IMP (part of chromosome, telomeric region) PMID:26195664
- Xrcc2 (X-ray repair complementing 2): is active in, IBA | located in, IEA; ISS; ISO

Genes annotated directly: is active in, IBA | located in, ISS; IEA; ISO (6):
Xrcc3, Rad51c, Radx, Rad51d, Tex264, Rad51b

Genes annotated directly: located in, ISS; IEA; ISO (4):
- Donson (downstream neighbor of SON)
- Mre11a (MRE11A homolog A, double strand break repair nuclease)
- Primpol (primase and polymerase (DNA-directed))
- Rtf2 (replication termination factor 2)

Genes annotated directly: is active in, IEA; ISO (5):
- Brip1 (BRCA1 interacting protein C-terminal helicase 1)
- Mus81 (MUS81 structure-specific endonuclease subunit)
- Recql5 (RecQ protein-like 5)
- Shmt1 (serine hydroxymethyltransferase 1 (soluble))
- Tyms (thymidylate synthase)

Further genes annotated to more specific terms (46):
Rpa3, Pold3, Tonsl, Zranb3, Pold1, Hltf, Pola1, Wdhd1, Rfc1, Rpa1, Eme2, Mms22l, Pold2, Baz1b, Prpf19, Rpa2, Timeless, Mcm10, Xpa, Smarcad1, Rfc4, Rfc5, Cdc5l, Etaa1, Tipin,
Prim2, Smarca5, Cdc5lrt9, Pold4, Smarcal1, Carm1, Prim1, E2f6, Rev1, Zmiz2, Bcas2, Pola2, Rfc2, Eme1, Trex1, Plrg1, Ercc5, Parp1, Rfc3, Cdc5lrt8, Helb
